Organism: Homo sapiens
Source: DGIdb

Targets (4):
- ADORA1 (adenosine A1 receptor): agonist; GuideToPharmacology, TdgClinicalTrial
- ADORA2A (adenosine A2a receptor): agonist; GuideToPharmacology
- ADORA2B (adenosine A2b receptor): agonist; GuideToPharmacology
- ADORA3 (adenosine A3 receptor): agonist; GuideToPharmacology

Compound: GS9667
